Gene set: PKD2
Species: Homo sapiens
Database: Enrichr library BioPlex 2017
Set type: proteins that physically interact with the named protein or belong to its complex
Resource: http://bioplex.hms.harvard.edu/

Genes (16):
ALG5 BCAS4 CD300E CEP170 CHRND CNGA3 COG6 CRYL1 EXOC3 FAM3D GLRA2 PICK1 PKD2L2 PTGIR TMPRSS12 TPTE2
